macrophage differentiation
Rattus norvegicus, Gene Ontology annotations

The process in which a relatively unspecialized monocyte acquires the specialized features of a macrophage.

Identifier: GO:0030225
Synonyms: macrophage cell differentiation
Parent terms: is a myeloid leukocyte differentiation; is a mononuclear cell differentiation
Child terms with annotated genes: microglia differentiation (19)
Aspect: biological process
Evidence codes: IBA biological aspect of ancestor; IDA direct assay; IEA electronic annotation; IEP expression pattern; ISO sequence orthology; ISS sequence or structural similarity

Genes annotated directly (10):
- Csf1 (colony stimulating factor 1): involved in, IEP PMID:12379742; IDA PMID:20628067
- Ucp2 (uncoupling protein 2): involved in, ISS; IEA; ISO
- Cflar (CASP8 and FADD-like apoptosis regulator): involved in, IBA
- Arid3c (AT-rich interaction domain 3C): involved in, IEA; ISO
- Casp8 (caspase 8): acts upstream of or within, ISO | involved in, IBA
- Csf2 (colony stimulating factor 2): involved in, IEA; ISO
- Cd4 (Cd4 molecule): involved in, IEA; ISO
- Il33 (interleukin 33): involved in, ISS; ISO
- Il1rl1 (interleukin 1 receptor-like 1): involved in, ISS; ISO
- Csf3 (colony stimulating factor 3): involved in, IBA

Genes annotated directly: acts upstream of or within, ISO (12):
- Spib (Spi-B transcription factor)
- Nfix (nuclear factor I X)
- Diaph3 (diaphanous-related formin 3)
- Spi1 (Spi-1 proto-oncogene)
- Abcg2 (ATP binding cassette subfamily G member 2)
- Fosl2 (FOS like 2, AP-1 transcription factor subunit)
- L3mbtl3 (L3MBTL histone methyl-lysine binding protein 3)
- Nkx2-3 (NK2 homeobox 3)
- Eif2ak1 (eukaryotic translation initiation factor 2 alpha kinase 1)
- Cebpe (CCAAT/enhancer binding protein epsilon)
- Large1 (LARGE xylosyl- and glucuronyltransferase 1)
- Epsti1 (epithelial stromal interaction 1)

Genes annotated directly: involved in, ISO (10):
- Bmp4 (bone morphogenetic protein 4)
- Enpp1 (ectonucleotide pyrophosphatase/phosphodiesterase 1)
- Gata3 (GATA binding protein 3)
- Ifng (interferon gamma)
- Il15 (interleukin 15)
- Npm1 (nucleophosmin 1)
- RT1-Db1 (RT1 class II, locus Db1)
- Sirt1 (sirtuin 1)
- Socs1 (suppressor of cytokine signaling 1)
- Vegfa (vascular endothelial growth factor A)

Further genes annotated to more specific terms (18):
Mfsd8, Crb1, Tlr2, Qki, Itgam, App, Ccdc39, Vps54, Nrros, Ndp, Csf1r, Myd88, Vps13a, Nr3c1, Gba1, Tlr4, Tspan2, Naglu
